GO term: demethylase activity
Species: Homo sapiens
Database: Gene Ontology annotations
Description: Catalysis of the removal of a methyl group from a substrate.
Identifier: GO:0032451
Parent terms: is a catalytic activity
Child terms with annotated genes: sterol 14-demethylase activity (1); DNA demethylase activity (5); oxidative RNA demethylase activity (8); protein demethylase activity (33)
Aspect: molecular function
Evidence codes: IBA biological aspect of ancestor; IDA direct assay; IEA electronic annotation

Genes annotated directly (4):
- CYP1A1 (cytochrome P450 family 1 subfamily A member 1): enables, IEA
- CYP1A2 (cytochrome P450 family 1 subfamily A member 2): enables, IDA PMID:2813353
- ALKBH4 (alkB homolog 4, lysine demethylase): enables, IBA; IEA
- MMACHC (metabolism of cobalamin associated C): enables, IDA PMID:19801555; IBA

Further genes annotated to more specific terms (41):
KDM4D, KDM6B, KDM2A, ALKBH1, RIOX2, RIOX1, RAD23A, ALKBH2, JMJD6, KDM4B, ALKBH7, FTO, KDM5A, RSBN1L, KDM6A, METTL3, ALKBH3, KDM5B, JMJD1C, KDM3B, RSBN1, CYP51A1, KDM1A, ALKBH5, HR,
PHF8, KDM4E, KDM5C, KDM4C, KDM2B, PHF2, KDM4F, KDM8, METTL4, KDM3A, RAD23B, UTY, KDM1B, KDM5D, KDM7A, KDM4A
